CTCF (part 1 of 2)
Drosophila melanogaster, GTRD 18.06

Method: at least one ChIP-seq meta-cluster of the factor in the promoter, -1000 to +100 bp from the transcription start site

Bound genes (5584):
128up, 14-3-3epsilon, 14-3-3zeta, 2mit, a, a6, AANATL4, Aatf, ab, Abcd1, Abcd3, abd-A, Abd-B, Abi, Abl, abo, Abp1, abs, Ac76E, Acadvl, Acat2, Acbp1, ACC, AcCoAS, Ace,
achi, Acn, ACOX1, acs, Acsl, Acsx2, Acsx4, Act42A, Act5C, Actn3, ACXD, Acyp2, Ada, Ada2a, Ada2b, Adar, Adck1, Adck5, Adf1, Adgf-A, Adgf-A2, AdipoR, Adk2, Adk3, adp,
Adss, Afg3l2, Afti, AGBE, AGO1, Agpat1, Agpat2, Agpat3, Agpat4, Agps, agt, Ahcy, AIMP1, Ak6, Akap200, akirin, Akt, Aladin, AlaRS-m, alc, Ald1, Alg1, Alg2, Alg3, Alg9,
Alh, alien, Alk, AlkB, Alp12, alph, alpha-Cat, alpha-Catr, alpha-Est1, alpha-Est10, alpha-Est7, alpha-Est8, alpha-Est9, alpha-Man-Ia, alpha-Man-Ib, alpha-Man-IIa, alpha-Man-IIb, alpha-Spec, alpha4GT1, alphaKap4, alphaSnap, alphaTub84B, Alr, alt, Amacr,
amon, AMPdeam, Amph, amrt, Amt, Amun, ana, ana2, Ance, Ance-3, Ankle2, anne, anox, Anp, Ant2, AnxB11, AnxB9, aop, aos, ap, AP-1gamma, AP-1sigma, AP-2alpha, AP-2mu, AP-2sigma,
Apc, APC4, aph-1, aPKC, Apl, Aplip1, app, Appl, Aprt, Aps, Aptx, AQP, aralar1, Arc1, Arf1, Arf6, ArfGAP1, ArfGAP3, Arfip, Arfrp1, Argk2, Arglu1, Argp, ari-1, Arl1,
Arl2, Arl4, Arl5, arm, armi, Arms, Arp1, Arp10, Arp3, Arp53D, Arp8, Arpc1, Arpc4, Arpc5, arr, Art4, Art7, Art8, Arts, arx, Asap, Asator, asf1, ash1, ash2,
Ask1, asl, AsnRS-m, Asph, ASPP, AspRS, asrij, asRNA:ASTR, asRNA:bsAS, asRNA:CR11538, asRNA:CR42254, asRNA:CR42871, asRNA:CR43257, asRNA:CR43425, asRNA:CR43466, asRNA:CR43467, asRNA:CR43470, asRNA:CR43480, asRNA:CR43629, asRNA:CR43809, asRNA:CR43898, asRNA:CR43964, asRNA:CR44019, asRNA:CR44027, asRNA:CR44030,
asRNA:CR44071, asRNA:CR44115, asRNA:CR44168, asRNA:CR44169, asRNA:CR44293, asRNA:CR44358, asRNA:CR44367, asRNA:CR44368, asRNA:CR44372, asRNA:CR44375, asRNA:CR44381, asRNA:CR44416, asRNA:CR44653, asRNA:CR44724, asRNA:CR44843, asRNA:CR44850, asRNA:CR44960, asRNA:CR44962, asRNA:CR44969, asRNA:CR44976, asRNA:CR44982, asRNA:CR44989, asRNA:CR44996, asRNA:CR45008, asRNA:CR45009,
asRNA:CR45016, asRNA:CR45056, asRNA:CR45108, asRNA:CR45131, asRNA:CR45135, asRNA:CR45142, asRNA:CR45160, asRNA:CR45162, asRNA:CR45175, asRNA:CR45264, asRNA:CR45270, asRNA:CR45305, asRNA:CR45397, asRNA:CR45468, asRNA:CR45481, asRNA:CR45520, asRNA:CR45612, asRNA:CR45648, asRNA:CR45806, asRNA:CR45813, asRNA:CR45818, asRNA:CR45865, asRNA:CR45873, asRNA:CR45874, asRNA:CR45891,
asRNA:CR45895, asRNA:CR45924, asRNA:CR45925, asRNA:CR45928, asRNA:CR45929, asRNA:CR46005, asRNA:CR46044, asRNA:CR46047, asRNA:CR46067, asRNA:CR46082, asRNA:CR46093, asRNA:CR46104, asRNA:CR46107, asRNA:CR46138, asRNA:CR46140, asRNA:CR46262, asRNA:CR46263, ast, AstA-R1, AstC, Asx, Atac2, Atat, ATbp, Atf6,
Atg1, Atg13, Atg16, Atg18a, Atg18b, Atg2, Atg3, Atg4b, Atg5, Atg6, Atg8a, Atg9, atk, atl, atms, Atox1, ATP7, ATP8A, Atpalpha, ATPsynB, ATPsynbeta, ATPsynC, ATPsynD, ATPsynE, ATPsynF,
ATPsynG, ATPsyngamma, ATPsynO, Atx2, Atxn7, aurA, aus, aux, ave, Aven, awd, Axn, axo, Axs, Axud1, B-H1, B-H2, B4, B52, bab2, babo, Bacc, baf, bai, Baldspot,
ball, bam, Bap111, Bap170, Bap60, bark, baz, bbc, Bbd, bbg, BBIP1, BBS1, BBS4, bbx, bc10, BCAS2, bcd, bchs, BCL7-like, bcn92, Bcs1, bdg, bdwf, BEAF-32, beat-Ia,
beat-IIIa, beat-IIIb, beat-IIIc, beat-Vb, bel, Bem46, Best1, Best2, Bet3, Bet5, beta'COP, beta-Man, beta-PheRS, beta-Spec, beta3GalTII, beta4GalNAcTA, beta4GalNAcTB, betaCOP, betaTub56D, betaTub97EF, bi, bic, BicC, BicD, Bicra,
bigmax, Bin1, bin3, bip1, Blos1, Blos3, Blos4, blot, blow, blw, bma, BNIP3, bnl, bocks, BOD1, boi, bol, bon, bonsai, Boot, BORCS6, BORCS7, borr, botv, bou,
bowl, Br140, Brca2, Brd7-9, Brd8, Bre1, Brms1, Bro, Brr2, Bruce, brv3, BRWD3, brwl, bs, bsd, bsf, bt, BTBD9, BtbVII, btd, BthD, Btk, Btnd, btz, Bub1,
Bub3, Buffy, bug, Bug22, BuGZ, bun, bur, bves, bwa, Bx, Bx42, bys, c(2)M, c(3)G, c11.1, c12.1, c12.2, C15, C3G, ca, cactin, cad, Cad87A, Cadps, Caf1-105,
Caf1-180, Caf1-55, cag, CAH1, CAHbeta, CalpA, CalpB, CalpC, Calr, caly, Cam, CaMKII, cana, CanB, CAP, Cap-H2, Caper, Capr, caps, capt, capu, car, CASK, caup, caz,
cbc, Cbl, Cbp20, Cbp80, Cbs, cbt, Ccdc114, Ccdc85, CCHa1-R, CCHa2, Cchl, CCT2, CCT4, CCT5, CCT6, CCT8, Ccz1, cd, CD98hc, Cda5, CDase, Cdc14, Cdc27, Cdc37, Cdc42,
Cdc45, Cdc50, Cdc6, Cdc7, Cdep, CdGAPr, cdi, Cdk12, Cdk2, CDK2AP1, Cdk4, Cdk9, Cds, ced-6, Cen, CenG1A, Cerk, cerv, Cf2, Cfp1, Cftr, cg, CG10011, CG10026, CG10038,
CG10055, CG10064, CG10077, CG10098, CG10132, CG10165, CG10171, CG10177, CG10211, CG10214, CG10232, CG1024, CG10254, CG10257, CG10286, CG10324, CG10332, CG10336, CG10338, CG10340, CG10343, CG10353, CG10357, CG10359, CG10365,
CG10366, CG10375, CG10376, CG10405, CG10413, CG10418, CG10431, CG10433, CG10435, CG10444, CG10445, CG10462, CG10466, CG10470, CG10486, CG10494, CG10512, CG10516, CG10527, CG10543, CG10565, CG10576, CG10581, CG10584, CG10600,
CG10602, CG10628, CG10631, CG10638, CG10646, CG10669, CG10681, CG10731, CG10738, CG1074, CG10747, CG10809, CG10863, CG10866, CG10874, CG1090, CG10903, CG10904, CG10914, CG1092, CG10927, CG10936, CG10939, CG10947, CG10949,
CG10984, CG11007, CG1103, CG11030, CG11044, CG1105, CG11050, CG11076, CG11095, CG11099, CG11109, CG11110, CG11122, CG11125, CG11127, CG11131, CG11141, CG11149, CG11151, CG11158, CG1116, CG11164, CG11170, CG11180, CG11200,
CG11247, CG11248, CG11263, CG11294, CG11333, CG11334, CG11353, CG11356, CG11357, CG11362, CG11367, CG11398, CG11403, CG11409, CG11413, CG11414, CG11417, CG11444, CG11456, CG1146, CG11523, CG11537, CG11555, CG11563, CG11583,
CG11586, CG11593, CG11596, CG11597, CG11601, CG11608, CG11617, CG11658, CG11668, CG11674, CG11686, CG11710, CG11714, CG1172, CG11722, CG11723, CG11755, CG11756, CG11777, CG11779, CG11788, CG11807, CG11811, CG11815, CG11828,
CG11836, CG11839, CG11857, CG11882, CG11883, CG11885, CG11964, CG11970, CG11975, CG11980, CG11983, CG11986, CG11999, CG12010, CG12016, CG12025, CG12035, CG12054, CG12057, CG12065, CG12075, CG12081, CG12091, CG12093, CG12096,
CG12106, CG12107, CG12112, CG12115, CG12121, CG12128, CG12129, CG12134, CG12158, CG12159, CG12170, CG12177, CG12236, CG12237, CG12290, CG12301, CG12325, CG12355, CG1239, CG12391, CG12395, CG12402, CG12520, CG12531, CG12541,
CG12547, CG12576, CG12608, CG12617, CG1265, CG12659, CG12698, CG12702, CG12713, CG12746, CG1275, CG12773, CG12783, CG12811, CG12818, CG12848, CG12849, CG12851, CG12926, CG12929, CG12935, CG12948, CG12974, CG12985, CG12986,
CG12991, CG13001, CG13002, CG13014, CG13029, CG13032, CG13055, CG1307, CG13085, CG13086, CG13088, CG13096, CG13148, CG13151, CG13155, CG1316, CG1317, CG13170, CG13185, CG13192, CG13216, CG13217, CG13231, CG13248, CG13284,
CG13287, CG13288, CG13293, CG13295, CG13299, CG13324, CG13326, CG13339, CG13344, CG13373, CG13380, CG13384, CG13386, CG13392, CG13398, CG13430, CG1344, CG13445, CG13484, CG13501, CG13511, CG13531, CG1354, CG13551, CG13560,
CG13575, CG13578, CG13579, CG1360, CG13603, CG13605, CG13609, CG13625, CG13630, CG13634, CG13653, CG13659, CG13671, CG13689, CG13690, CG13692, CG13698, CG13707, CG1371, CG13742, CG13748, CG13751, CG13760, CG13775, CG13784,
CG13806, CG13807, CG13850, CG13857, CG13893, CG13894, CG13896, CG13912, CG13917, CG13919, CG13926, CG13933, CG13949, CG13955, CG13970, CG13982, CG14022, CG14042, CG14043, CG1407, CG14073, CG14079, CG14096, CG14102, CG14130,
CG14135, CG1416, CG14160, CG14174, CG14183, CG14186, CG14187, CG14194, CG14196, CG14200, CG14220, CG14223, CG14229, CG14232, CG14244, CG14252, CG14280, CG14286, CG14304, CG14312, CG14321, CG14322, CG14339, CG14352, CG14401,
CG14406, CG14408, CG1441, CG14411, CG14414, CG14434, CG14435, CG14440, CG14441, CG14464, CG14478, CG14502, CG14543, CG14545, CG14561, CG14562, CG14610, CG14621, CG14630, CG14641, CG14645, CG14647, CG14650, CG14657, CG14658,
CG14667, CG1468, CG14696, CG14710, CG14721, CG14757, CG14762, CG14767, CG14770, CG14777, CG14778, CG14795, CG14803, CG14805, CG14810, CG14817, CG14834, CG14837, CG14852, CG1486, CG14860, CG14879, CG14893, CG14903, CG1492,
CG14960, CG14965, CG14966, CG14968, CG14971, CG14982, CG14990, CG14995, CG15011, CG15022, CG15025, CG15027, CG1504, CG15082, CG15083, CG15097, CG15111, CG15117, CG15118, CG15120, CG1513, CG15141, CG15160, CG15201, CG15211,
CG15213, CG15236, CG15237, CG15279, CG1529, CG15306, CG1532, CG15347, CG15356, CG15358, CG15362, CG15387, CG15390, CG15412, CG15414, CG1542, CG15435, CG1544, CG15445, CG15465, CG15514, CG15517, CG15528, CG15533, CG15535,
CG15536, CG15544, CG15561, CG15601, CG15602, CG15641, CG15642, CG15643, CG15706, CG15715, CG15717, CG15739, CG15742, CG15747, CG1575, CG15771, CG15812, CG15814, CG15824, CG15861, CG15877, CG15891, CG15892, CG15894, CG15912,
CG15923, CG15930, CG1607, CG1622, CG1628, CG1632, CG1636, CG1637, CG1640, CG1648, CG1663, CG16700, CG1671, CG16711, CG16717, CG16736, CG1677, CG16779, CG16787, CG16812, CG16868, CG16888, CG16890, CG16896, CG16903,
CG16935, CG1695, CG16952, CG16972, CG16989, CG17002, CG1703, CG17059, CG17078, CG17127, CG17141, CG17162, CG17167, CG17169, CG17202, CG17219, CG17230, CG17233, CG17249, CG17260, CG17271, CG17292, CG17325, CG17327, CG17328,
CG1737, CG17378, CG17385, CG17486, CG17490, CG1750, CG17528, CG17544, CG17562, CG17568, CG17574, CG17575, CG17593, CG17597, CG17600, CG17625, CG1764, CG17646, CG17648, CG17660, CG17681, CG17683, CG17721, CG17734, CG17746,
CG17776, CG17816, CG17834, CG1785, CG17855, CG17883, CG17928, CG17977, CG17996, CG18011, CG18048, CG18081, CG18094, CG1812, CG18135, CG18171, CG18213, CG18259, CG18343, CG18371, CG18418, CG18428, CG18508, CG18528, CG18538,
CG18539, CG18659, CG18661, CG18731, CG18766, CG18809, CG1896, CG1902, CG1910, CG1943, CG1951, CG1965, CG1998, CG2003, CG2006, CG2017, CG2059, CG2082, CG2116, CG2121, CG2162, CG2182, CG2186, CG2201, CG2211,
CG2217, CG2218, CG2225, CG2246, CG2247, CG2310, CG2321, CG2519, CG2540, CG2611, CG2614, CG2641, CG2656, CG2685, CG2691, CG2694, CG2712, CG2747, CG2765, CG2790, CG2794, CG2811, CG2812, CG2841, CG2852,
CG2865, CG2875, CG2887, CG2906, CG2909, CG2921, CG2924, CG2926, CG2930, CG2931, CG2938, CG2972, CG2991, CG2993, CG30015, CG30016, CG30020, CG30022, CG30026, CG30053, CG30076, CG30089, CG3009, CG30091, CG30094,
CG30105, CG30108, CG30109, CG30120, CG30122, CG30156, CG30158, CG30161, CG30259, CG30289, CG3032, CG30338, CG30349, CG3036, CG30377, CG3038, CG30380, CG30383, CG30389, CG30392, CG30394, CG3040, CG30414, CG30428, CG3045,
CG30466, CG30467, CG30484, CG30503, CG3061, CG3065, CG3085, CG3097, CG31008, CG31021, CG31036, CG31038, CG3104, CG31041, CG31064, CG3107, CG31075, CG31076, CG31100, CG31122, CG31125, CG31140, CG31141, CG31145, CG31211,
CG31220, CG31223, CG31248, CG31279, CG31337, CG31342, CG31344, CG31371, CG31415, CG31431, CG31445, CG31457, CG31460, CG31510, CG31516, CG31517, CG31522, CG31546, CG31548, CG3156, CG31626, CG3163, CG31635, CG31636, CG31637,
CG31650, CG31678, CG31688, CG31729, CG31735, CG31743, CG31751, CG31776, CG31777, CG31789, CG31798, CG31810, CG31848, CG31862, CG31875, CG31886, CG31898, CG31908, CG31915, CG31917, CG31922, CG31928, CG31937, CG31957, CG31960,
CG31974, CG3198, CG31998, CG32022, CG32061, CG32066, CG32106, CG32107, CG32147, CG32152, CG32161, CG32202, CG32214, CG32221, CG32243, CG32249, CG3226, CG32263, CG32264, CG32267, CG32276, CG32280, CG32301, CG32313, CG32365,
CG32369, CG32407, CG32409, CG32425, CG32428, CG32436, CG32452, CG32473, CG32483, CG32486, CG32500, CG3253, CG32533, CG32537, CG32573, CG32576, CG32579, CG32590, CG32638, CG32647, CG32679, CG32695, CG32700, CG32706, CG32708,
CG32767, CG32795, CG3281, CG32812, CG32813, CG32832, CG32856, CG3294, CG33017, CG33062, CG3308, CG33080, CG33090, CG33095, CG33096, CG33107, CG33111, CG33116, CG33144, CG33155, CG33158, CG33169, CG33170, CG33177, CG33203,
CG33217, CG33228, CG33270, CG33272, CG33307, CG3337, CG3345, CG33453, CG33461, CG33465, CG33493, CG33494, CG33510, CG33523, CG3356, CG3358, CG33626, CG33632, CG33635, CG33644, CG33645, CG33654, CG33672, CG33679, CG33695,
CG33703, CG33770, CG3386, CG33932, CG33958, CG33981, CG33995, CG34005, CG34007, CG34012, CG34015, CG34033, CG34039, CG34054, CG3407, CG34106, CG34117, CG34132, CG34133, CG34170, CG34179, CG34194, CG34199, CG3420, CG34200,
CG34203, CG34224, CG34228, CG34244, CG34250, CG34253, CG34274, CG34277, CG34288, CG34290, CG34299, CG34308, CG34310, CG34330, CG3434, CG34345, CG34348, CG34355, CG3436, CG34370, CG34375, CG34376, CG34404, CG34417, CG34447,
CG34457, CG34459, CG34461, CG3494, CG3500, CG3505, CG3529, CG3548, CG3552, CG3556, CG3566, CG3594, CG3603, CG3609, CG3618, CG3625, CG3626, CG3632, CG3634, CG3638, CG3650, CG3651, CG3652, CG3662, CG3698,
CG3704, CG3719, CG3726, CG3732, CG3735, CG3740, CG3748, CG3764, CG3770, CG3776, CG3777, CG3788, CG3808, CG3815, CG3817, CG3847, CG3862, CG3894, CG3902, CG3907, CG3918, CG3919, CG3961, CG40045, CG40191,
CG4022, CG40228, CG4041, CG4042, CG4049, CG4080, CG4098, CG4101, CG41128, CG4116, CG4119, CG4174, CG4199, CG4210, CG42232, CG42238, CG42260, CG42268, CG42271, CG4230, CG42305, CG42306, CG42319, CG42324, CG42329,
CG42331, CG42336, CG42340, CG42346, CG42353, CG42360, CG42361, CG42374, CG4238, CG42391, CG42404, CG42455, CG42495, CG42496, CG42512, CG42516, CG42518, CG42526, CG42542, CG42544, CG42553, CG42568, CG42588, CG42613, CG42637,
CG42663, CG4267, CG42671, CG42673, CG42680, CG4269, CG42697, CG42700, CG42724, CG42740, CG42741, CG42788, CG42806, CG42810, CG42813, CG42832, CG42833, CG42837, CG42855, CG4286, CG4291, CG4293, CG4294, CG4297, CG43051,
CG43062, CG43066, CG43070, CG43072, CG43078, CG43098, CG43102, CG43107, CG4313, CG43155, CG43163, CG4318, CG43190, CG43191, CG43229, CG43273, CG43293, CG43315, CG43345, CG43346, CG4338, CG43393, CG4360, CG4364, CG43658,
CG43678, CG43693, CG43736, CG43737, CG43739, CG4375, CG43795, CG43799, CG43844, CG43867, CG43886, CG4390, CG43954, CG43997, CG44000, CG44001, CG44040, CG44085, CG44088, CG44094, CG44098, CG44194, CG4424, CG44249, CG44286,
CG44341, CG4440, CG4452, CG4455, CG4476, CG44774, CG44837, CG44838, CG4502, CG45049, CG45060, CG45080, CG45084, CG45085, CG45086, CG45088, CG45089, CG45099, CG4511, CG4520, CG45218, CG45263, CG45428, CG4553, CG45544,
CG4586, CG4593, CG4596, CG4598, CG4611, CG4612, CG4615, CG4619, CG4627, CG4630, CG46303, CG46307, CG46311, CG4645, CG4678, CG4741, CG4743, CG4806, CG4820, CG4822, CG4829, CG4853, CG4854, CG4860, CG4880,
CG4887, CG4927, CG4935, CG4942, CG4945, CG4949, CG4970, CG4972, CG4991, CG4998, CG5003, CG5004, CG5033, CG5043, CG5056, CG5065, CG5068, CG5087, CG5098, CG5104, CG5111, CG5112, CG5114, CG5126, CG5131,
CG5149, CG5151, CG5180, CG5196, CG5199, CG5214, CG5245, CG5250, CG5273, CG5276, CG5281, CG5290, CG5292, CG5323, CG5327, CG5335, CG5339, CG5346, CG5359, CG5382, CG5412, CG5435, CG5439, CG5445, CG5447,
CG5455, CG5466, CG5478, CG5498, CG5510, CG5532, CG5543, CG5569, CG5646, CG5653, CG5674, CG5721, CG5726, CG5727, CG5742, CG5746, CG5758, CG5767, CG5776, CG5790, CG5793, CG5800, CG5805, CG5808, CG5819,
CG5823, CG5828, CG5835, CG5853, CG5854, CG5877, CG5880, CG5885, CG5886, CG5888, CG5902, CG5913, CG5916, CG5934, CG5938, CG5946, CG5953, CG5973, CG5989, CG6006, CG6015, CG6023, CG6040, CG6044, CG6051,
CG6055, CG6066, CG6071, CG6073, CG6083, CG6094, CG6106, CG6136, CG6138, CG6153, CG6179, CG6184, CG6191, CG6195, CG6231, CG6236, CG6254, CG6276, CG6282, CG6287, CG6294, CG6295, CG6299, CG6310, CG6324,
CG6329, CG6333, CG6340, CG6345, CG6418, CG6420, CG6421, CG6425, CG6426, CG6428, CG6429, CG6454, CG6465, CG6470, CG6479, CG6511, CG6565, CG6567, CG6583, CG6592, CG6602, CG6610, CG6621, CG6638, CG6650,
CG6656, CG6659, CG6664, CG6674, CG6685, CG6686, CG6689, CG6693, CG6695, CG6701, CG6707, CG6724, CG6761, CG6788, CG6791, CG6805, CG6833, CG6839, CG6843, CG6845, CG6878, CG6885, CG6891, CG6908, CG6923,
CG6928, CG6937, CG6951, CG6959, CG6961, CG6966, CG6983, CG7011, CG7029, CG7044, CG7071, CG7101, CG7120, CG7130, CG7139, CG7148, CG7149, CG7156, CG7168, CG7208, CG7215, CG7218, CG7222, CG7227, CG7239,
CG7246, CG7255, CG7275, CG7322, CG7326, CG7332, CG7367, CG7368, CG7369, CG7376, CG7379, CG7386, CG7394, CG7430, CG7453, CG7458, CG7460, CG7484, CG7509, CG7518, CG7523, CG7530, CG7536, CG7544, CG7546,
CG7550, CG7556, CG7582, CG7600, CG7601, CG7655, CG7656, CG7675, CG7692, CG7694, CG7706, CG7707, CG7728, CG7737, CG7744, CG7745, CG7747, CG7755, CG7772, CG7781, CG7785, CG7791, CG7824, CG7840, CG7849,
CG7857, CG7872, CG7878, CG7879, CG7881, CG7906, CG7914, CG7920, CG7943, CG7945, CG7966, CG7974, CG7985, CG7987, CG7991, CG7997, CG8010, CG8026, CG8031, CG8032, CG8036, CG8043, CG8064, CG8079, CG8087,
CG8089, CG8097, CG8132, CG8135, CG8152, CG8155, CG8173, CG8176, CG8191, CG8197, CG8230, CG8243, CG8249, CG8272, CG8281, CG8289, CG8292, CG8298, CG8306, CG8312, CG8321, CG8323, CG8326, CG8353, CG8360,
CG8366, CG8372, CG8379, CG8399, CG8414, CG8490, CG8500, CG8516, CG8520, CG8526, CG8531, CG8545, CG8569, CG8607, CG8611, CG8613, CG8617, CG8635, CG8642, CG8668, CG8671, CG8673, CG8675, CG8677, CG8679,
CG8726, CG8765, CG8777, CG8778, CG8788, CG8814, CG8818, CG8833, CG8834, CG8837, CG8839, CG8841, CG8860, CG8861, CG8908, CG8927, CG8939, CG8944, CG8950, CG8993, CG9003, CG9004, CG9008, CG9018, CG9030,
CG9044, CG9062, CG9067, CG9068, CG9072, CG9098, CG9107, CG9132, CG9135, CG9150, CG9154, CG9164, CG9171, CG9175, CG9281, CG9300, CG9304, CG9328, CG9330, CG9331, CG9344, CG9346, CG9380, CG9393, CG9399,
CG9410, CG9485, CG9515, CG9519, CG9577, CG9581, CG9588, CG9592, CG9626, CG9630, CG9636, CG9646, CG9667, CG9674, CG9705, CG9727, CG9737, CG9743, CG9752, CG9776, CG9784, CG9795, CG9801, CG9806, CG9839,
CG9849, CG9853, CG9875, CG9886, CG9896, CG9899, CG9902, CG9915, CG9917, CG9920, CG9921, CG9922, CG9932, CG9945, CG9948, CG9953, CG9961, CG9986, CG9988, chb, Chc, Chchd2, Chchd3, Chd1, Chd3,
Chd64, CheA56a, CheB42c, CheB93a, CheB93b, Chi, chic, chico, chif, chinmo, ChLD3, chm, Chmp1, chn, Chpf, Chrac-14, Chrac-16, chrb, Chro, Chsy, Cht11, Cht2, Cht6, CIAPIN1, cib,
cic, cindr, Cip4, Cisd2, Ciz1, ck, CkIalpha, CkIIalpha, CkIIalpha-i1, CkIIalpha-i3, CkIIbeta, ckn, Cks30A, Claspin, Clc, ClC-c, Clic, CLIP-190, Cln7, Clp, ClpP, ClpX, clu, Cluap1, cmb,
cmet, Cmpk, CNBP, cnc, cnn, cno, Cnx99A, Cog7, coil, Col4a1, cold, colt, comt, Cont, conv, Coprox, Coq2, Coq4, cora, CoRest, cort, Cortactin, corto, cos, Cox17,
COX4, COX4L, COX5A, COX5B, COX6AL2, COX6B, COX7AL, COX7AL2, COX7C, COX7CL, COX8, Cp190, Cpes, cpo, Cpr, Cpr31A, Cpr47Ec, Cpr49Ag, Cpr62Ba, Cpsf160, Cpsf6, Cpsf73, CR10102, CR18217, CR31958,
CR33222, CR33255, CR33283, CR33318, CR42548, CR42842, CR43105, CR43142, CR43158, CR43240, CR43275, CR43727, CR44383, CR45315, CR45716, Crag, crc, CrebB, CREG, Creld, CRIF, crim, Crk, crm, crok,
crol, crp, Crtc, Csk, Csl4, CSN3, CSN4, CSN5, CSN6, CSN7, CSN8, Csp, csw, ct, CtBP, CTCF, CtIP, Ctl2, Ctr1A, Ctr9, ctrip, CtsB, CtsF, CtsL1, CtsL4,
cu, Cubn2, cuff, Cul1, Cul3, Cul4, Cul5, cv, cv-c, CycA, CycB, CycB3, CycD, CycE, CycG, CycT, Cyfip, CYLD, Cyp1, Cyp12b2, cyp33, Cyp40, Cyp4e2, Cyp6a16, Cyp6a18,
Cyp6a20, Cyp6a22, Cyp6a9, Cyp6g1, Cyp9f3, Cypl, cyr, CysRS, cyst, Cyt-b5, Cyt-b5-r, Cyt-c1, D1, D12, D19A, D19B, da, DAAM, Dab, dac, dachs, dally, dap, Dap160, Dark,
DAT, daw, Daxx, Dbct, dbe, Dbp21E2, Dbp80, dbr, DCAF12, Dci, dco, Dcp-1, Dcr-1, DCTN3-p24, DCX-EMAP, Dd, Ddrgk1, Ddx1, Deaf1, Debcl, defl, Dek, del, Den1, Der-1,
Desat1, Det, Df31, Dfd, Dg, Dgkepsilon, dgo, Dgp-1, dgrn, dgt1, dgt2, dgt3, dgt5, Dh44, Dh44-R2, Dhc16F, Dhc36C, Dhc64C, Dhdds, Dhit, Dhpr, Dhps, Dhx15, dia, Diap1,
Diap2, Dic1, didum, Diedel, Diedel3, Dif, dikar, Dip-C, DIP-epsilon, DIP2, Dis3, Dis3l2, disco, disco-r, disp, dj-1beta, dl, dlg1, Dlg5, Dlic, Dlip1, Dlip3, Dll, dlp, dlt,
DMAP1, dmpd, dmrt93B, dmrt99B, dmt, Dmtn, DnaJ-1, DnaJ-60, DnaJ-H, DNAlig4, dnc, dnt, Doa, dock, dod, Dok, Dolk, dom, dome, DopEcR, dor, Dora, Dp, Dp1, dpa,
DPCoAC, Dph2, Dph4, Dpit47, Dpm2, Dpm3, dpp, DppIII, dpr16, dpr18, dpr19, dpr2, dpr20, dpr3, dpr6, Dpy-30L1, Dr, Drat, dre4, Dref, Drep2, Drep4, Drgx, Drice, drk,
drl, drn, Dronc, drongo, drosha, Drp1, drpr, Drsl1, Drsl6, Dscam1, Dsor1, Dsp1, dsx, Dtwd2, Duba, DUBAI, dup, Dup99B, dUTPase, dve, dwg, dx, Dyb, Dyrk2, Dyrk3,
Dyro, E(bx), E(Pc), e(r), E(var)3-9, e(y)2, e(y)3, E23, E2f1, E5, ea, Eaf, Eaf6, eag, ear, eas, east, Eato, Eb1, ebd1, ebd2, ebi, ebo, ec, ecd,
Echs1, eco, EcR, Edc3, Edem1, Edg84A, EDTP, eEF1alpha1, eEF1beta, eEF1gamma, eEF2, eEF5, eff, Efr, Egfr, egg, egh, egl, Eglp1, Eglp3, Eglp4, egr, Eh, Ehbp1, eIF1,
eIF1A, eIF2A, eIF2alpha, eIF2Bbeta, eIF2Bdelta, eIF2Bepsilon, eIF2beta, eIF3a, eIF3d1, eIF3e, eIF3f1, eIF3g1, eIF3i, eIF3j, eIF3m, eIF4A, eIF4E1, eIF4E6, eIF4EHP, eIF4G2, eIF4H1, eIF5B, eIF6, Eip63E, Eip75B,
Eip78C, Eip93F, elB, elm, EloB, Elp4, Elp6, Elys, ema, emb, emc, EMC1, EMC2A, EMC3, EMC5, EMC6, ems, ena, enc, EndoA, EndoGI, endos, Eno, enok, ens,
Ent2, Eo, Epac, Epp, eRF1, eRF3, erm, Ero1L, ERp44, ERR, esc, escl, esn, Esyt2, Etfb, ETHR, Etl1, Ets21C, Ets96B, Ets97D, Evi5, ewg, Exd2, Exn, exu,
ey, eya, eyg, f, fab1, fal, FAM21, Fam92, Fancd2, FANCI, Fancl, Fancm, fand, Fas1, Fas2, Fas3, FASN1, Fatp1, Fatp3, fax, FBgn0003888, FBgn0014002, FBgn0015393, FBgn0021818, FBgn0022772,
FBgn0025683, FBgn0025687, FBgn0026370, FBgn0027885, FBgn0028336, FBgn0028974, FBgn0028993, FBgn0029082, FBgn0030170, FBgn0031842, FBgn0033075, FBgn0033356, FBgn0033465, FBgn0035707, FBgn0036660, FBgn0036998, FBgn0037636, FBgn0038035, FBgn0038341, FBgn0038421, FBgn0038639, FBgn0039177, FBgn0039450, FBgn0040813, FBgn0050497,
FBgn0051235, FBgn0051713, FBgn0052226, FBgn0053199, FBgn0058178, FBgn0082953, FBgn0083984, FBgn0086047, FBgn0086082, FBgn0259234, FBgn0259700, FBgn0259979, FBgn0260388, FBgn0260441, FBgn0261014, FBgn0261353, FBgn0261381, FBgn0262511, FBgn0263039, FBgn0263740, FBgn0263755, FBgn0264751, FBgn0265180, FBgn0265182, FBgn0265191,
FBgn0265434, FBgn0266452, FBgn0266526, FBgn0267727, FBgn0267912, FBgn0284250, fbl, Fbxl7, Fbxo42, Fcp3C, Fdh, FeCH, Fem-1, Fen1, fend, feo, Fer3, Fhos, Fib, Fibp, fidipidine, Fign, Fim, fipi, Fis1,
Fit1, fiz, Fkbp12, Fkbp39, Fkbp59, fl(2)d, Flacc, flfl, fliI, fln, Flo2, flr, flw, Fmo-2, Fmr1, fne, foi, for, FoxK, foxo, Fpgs1, Fpps, fra, fray, frc,
FRG1, frj, Frl, frtz, fru, fs(1)h, fs(1)K10, fs(1)M3, fs(1)N, fs(1)Yb, Fs(2)Ket, fs(2)ltoPP43, fsd, Fsn, ftz-f1, fu, Fuca, FucT6, Fur1, fw, fwd, fwe, fy, fz, fz2,
fz3, fz4, fzy, g, G9a, Gabat, Gale, galectin, Galk, galla-1, Galphai, Galphaq, Galphas, Galt, gammaTub37C, GAPcenA, Gapdh1, Gapvd1, gas, GatA, GatC, gbb, Gbeta13F, Gbeta76C, Gbs-70E,
Gbs-76A, GC1, GCC185, gcl, Gclc, Gclm, GCS1, GCS2alpha, Gdap2, Gdh, gdl, Ge-1, GEFmeso, gek, Gem3, geminin, Gen, Gga, Ggamma1, Ggamma30A, GIIIspla2, Gint3, Gip, Girdin, gish,
Git, Gk2, gl, GLaz, GlcAT-I, GlcAT-S, glec, Glg1, GlnRS, glo, Glo1, glob1, Glos, GLS, glu, GluProRS, GluRIIC, Glyp, GlyRS, Glys, GM130, Gmap, GMF, Gmppa, Gmppb,
Gnf1, Gnmt, Gnpat, Gnptab, gny, goe, gol, Golgin245, Golgin97, Got1, Got2, Gp150, Gp210, Gp93, Gpat4, Gpdh1, GPHR, gpp, Gprk2, Gr39a, Gr47b, Gr63a, Gr98b, Graf, grau,
grh, Grip128, Grip163, Grip71, Grip84, grn, gro, grp, Grp170, grsm, Grx3, gsb, gsb-n, GstD11, GstD3, GstD4, GstD9, GstE10, GstE13, GstE14, GstE2, GstE3, GstO1, GstT3, Gtpx
